Organism: Rattus norvegicus
Source: miRDB v6.0
Method: targets predicted by MirTarget, scored from 50 to 100; a score above 80 is most likely real

Predicted targets, score 80 to 90 (21):
C2cd2, Canx, Cops2, Csde1, Depdc1b, Ehmt1, Etv5, Gimd1, Gja5, Ift70a1, Mylk, Ndn, P2ry10b, Prrg4, Prss44, Rnf103, Rprd1a, Tpd52l3, Vps13a, Wdr1, Zdhhc21

Predicted targets, score 90 to 100 (8):
- Hmcn1 (hemicentin 1)
- Nek9 (NIMA-related kinase 9)
- Psme3ip1 (proteasome activator subunit 3 interacting protein 1)
- Cbll1 (Cbl proto-oncogene like 1)
- Cptp (ceramide-1-phosphate transfer protein)
- Sowahc (sosondowah ankyrin repeat domain family member C)
- Macc1 (MET transcriptional regulator MACC1)
- Foxj3 (forkhead box J3)

microRNA: rno-miR-17-2-3p
